Set: MELK
Organism: Homo sapiens
Source: Enrichr library KEA 2015
Set type: substrates of a kinase
Resource: http://amp.pharm.mssm.edu/Enrichr

Genes (9):
SMAD3, SMAD4, TP53, MELK, SMAD7, CDC25B, MAP3K5, PDPK1, SMAD2
